Organism: Homo sapiens
Source: Enrichr library UK Biobank GWAS v1
Set type: genes mapped to variants associated with a trait
Resource: https://www.ukbiobank.ac.uk/tag/gwas/

Genes (10):
TSHZ2, STC1, ZBTB44, FGF10, EPHA7, UTRN, METTL15, EBF2, HLA-DQA1, ABCA4

Gene list: Receives disability living allowance 6146 2
